embryonal carcinoma
Homo sapiens, Alliance of Genome Resources disease annotations

An embryonal cancer that is a type of germ cell tumour that is located in the ovaries or located in the testes.

Identifier: DOID:3308
Synonyms: embryonal carcinomas; primary extragonadal embryonal carcinoma
Parent terms: is a carcinoma; is a embryonal cancer
Child terms with annotated genes: embryonal rhabdomyosarcoma (2)
Evidence codes: IDA direct assay; IEA electronic annotation; IEP expression pattern

Associated genes (11):
- INHA (inhibin subunit alpha): marker, IEP PMID:11720904
- AFP (alpha fetoprotein): marker, IEP PMID:68943
- FGF8 (fibroblast growth factor 8): marker, IEP PMID:11764380
- ALPP (alkaline phosphatase, placental): implicated via orthology, IEA based on PHO8 (Sce)
- RB1 (RB transcriptional corepressor 1): marker, IEP PMID:12754735
- ALPI (alkaline phosphatase, intestinal): implicated via orthology, IEA based on PHO8 (Sce)
- CHEK2 (checkpoint kinase 2): marker, IEP PMID:11593395
- ALPG (alkaline phosphatase, germ cell): implicated via orthology, IEA based on PHO8 (Sce)
- ALPL (alkaline phosphatase, biomineralization associated): implicated via orthology, IEA based on PHO8 (Sce)
- CCNA2 (cyclin A2): marker, IEP PMID:14696091
- POU5F1 (POU class 5 homeobox 1): marker, IEP PMID:18045648 | implicated, IDA PMID:17549357

Further genes annotated to more specific terms (2):
SLC67A1 DICER1
